InterPro Predicted Protein Domain Annotations
Organism: Homo sapiens
Source: Harmonizome
Protein domains predicted for gene products based on sequence similarity to known domain signatures

## Glutaredoxin active site
Genes: GLRX

## Phospholipid-transporting ATPase IA
Genes: ATP8A1

## Leucine-rich repeat-containing protein 16A
Genes: CARMIL1

## Solute carrier family 43 member 3
Genes: SLC43A3

## Ku, C-terminal
Genes: XRCC5

## Zinc finger, CHCC-type
Genes: NDUFS6

## rRNA-processing protein Fcf1/Utp23
Genes: FCF1, UTP23

## Nucleotidyltransferase, class I, C-terminal-like
Genes: PAPOLA, PAPOLB, PAPOLG

## Sterol O-acyltransferase, ACAT/DAG/ARE types
Genes: DGAT1, SOAT1, SOAT2

## Polyribonucleotide nucleotidyltransferase, RNA-binding domain
Genes: PNPT1

## Reductase, C-terminal
Genes: AIFM3

## DSBA-like thioredoxin domain
Genes: GSTK1

## Pyruvate kinase-like, insert domain
Genes: MTARC1, MTARC2, MOCOS, PKLR, PKM

## Ocular albinism protein, type 1
Genes: GPR143

## Electron transfer flavoprotein, alpha/beta-subunit, N-terminal
Genes: ETFA, ETFB

## Proline racemase family
Genes: L3HYPDH

## Anaphase-promoting complex subunit 4, WD40 domain
Genes: ANAPC4, UTP18

## Transmembrane emp24 domain-containing protein 7
Genes: TMED7-TICAM2

## Aldehyde dehydrogenase NAD(P)-dependent
Genes: ALDH3A1, ALDH3A2, ALDH3B1

## Mediator complex, subunit Med31
Genes: MED31

## Serine hydroxymethyltransferase
Genes: SHMT1, SHMT2

## Ribosomal protein L2, archaeal-type
Genes: RPL8

## E3 UFM1-protein ligase 1
Genes: UFL1

## Histone chaperone, ASF1-like
Genes: ASF1A, ASF1B

## Nuclear RNA export factor Tap, RNA-binding domain
Genes: NXF1, NXF2, NXF3, NXF5

## S-phase kinase-associated protein 1
Genes: SKP1

## Microtubule-associated serine/threonine-protein kinase 2
Genes: MAST2

## GC-rich sequence DNA-binding factor domain
Genes: GCFC2, PAXBP1, TFIP11

## Extracellular sulfatase
Genes: SULF1, SULF2

## Fatty acid transport protein 2
Genes: SLC27A2

